Secondary esotropia
Homo sapiens, Human Phenotype Ontology gene annotations

Convergent squint which follows loss or impairment of vision.

Identifier: HP:0031723
Synonyms: Sensory esotropia
Parent terms: is a Esotropia

Genes with this phenotype in their diseases (1):
- KIF21A (kinesin family member 21A): congenital fibrosis of extraocular muscles type 1 (OMIM:135700)
